# Hypoxemia

Organism: Homo sapiens
Source: DisGeNET, all sources
Class: Finding

Score 0.3 or more (33):
- ACADVL (acyl-CoA dehydrogenase very long chain)
- ACTB (actin beta)
- ADK (adenosine kinase)
- AHCY (adenosylhomocysteinase)
- ALDOB (aldolase, fructose-bisphosphate B)
- APOA1 (apolipoprotein A1)
- ATF4 (activating transcription factor 4)
- ATP5F1B (ATP synthase F1 subunit beta)
- BDNF (brain derived neurotrophic factor)
- CA9 (carbonic anhydrase 9)
- CPA2 (carboxypeptidase A2)
- CS (citrate synthase)
- CTRB1 (chymotrypsinogen B1)
- SARDH (sarcosine dehydrogenase)
- EGR1 (early growth response 1)
- ESD (esterase D)
- GAPDH (glyceraldehyde-3-phosphate dehydrogenase)
- GNAS (GNAS complex locus)
- MPO (myeloperoxidase)
- NME1 (NME/NM23 nucleoside diphosphate kinase 1)
- NOS1 (nitric oxide synthase 1)
- NOS3 (nitric oxide synthase 3)
- NPPA (natriuretic peptide A)
- PCK2 (phosphoenolpyruvate carboxykinase 2, mitochondrial)
- PDYN (prodynorphin)
- PLAT (plasminogen activator, tissue type)
- POMC (proopiomelanocortin)
- RPS2 (ribosomal protein S2)
- RPS14 (ribosomal protein S14)
- SOD2 (superoxide dismutase 2)
- TFPI (tissue factor pathway inhibitor)
- TKT (transketolase)
- ALDH1L1 (aldehyde dehydrogenase 1 family member L1)

Score 0.1 to 0.3 (19):
- ASCL1 (achaete-scute family bHLH transcription factor 1)
- CSF2RA (colony stimulating factor 2 receptor subunit alpha)
- CSF2RB (colony stimulating factor 2 receptor subunit beta)
- EDN3 (endothelin 3)
- ENG (endoglin)
- FBN1 (fibrillin 1)
- GATA6 (GATA binding protein 6)
- GDNF (glial cell derived neurotrophic factor)
- H3-3A (H3.3 histone A)
- HBB (hemoglobin subunit beta)
- MECP2 (methyl-CpG binding protein 2)
- OAS1 (2'-5'-oligoadenylate synthetase 1)
- RET (ret proto-oncogene)
- SCN8A (sodium voltage-gated channel alpha subunit 8)
- DNAH11 (dynein axonemal heavy chain 11)
- PHOX2B (paired like homeobox 2B)
- SLC35A1 (solute carrier family 35 member A1)
- ZFPM2 (zinc finger protein, FOG family member 2)
- MAGEL2 (MAGE family member L2)

UMLS: C0700292
